Organism: Homo sapiens
Source: ChEA3, ENCODE ChIP-seq library
Content: genes bound by the factor in one ENCODE ChIP-seq experiment

Putative targets (1472):
KAT5 UBA6 RNF150 ZC3H12D ITFG1 KCTD12 MIR1915 FTSJ3 OMA1 TNFRSF10B POLR2J4 MAU2 FAM50B BTBD6 BOLA3-DT RNF144A PALM3 LSM4 CBR4 MRPL58 GUSBP4 SCAMP1 RNF214 ALDH5A1 CAB39L
RPL10A RSAD1 ZNF212 DMAC2L MIS18BP1 RPL26 ST3GAL5 SPECC1 VPS37D DIP2B CT45A6 TNR INSIG2 ZGPAT PCDHGA12 BAK1 SGCE MELTF ABHD5 FGFBP2 CETN4P PCDHGB7 CFAP251 NOL7 MCM3AP-AS1
PRR14 NR1D2 SNX13 HECTD2 COL8A2 YME1L1 PARL SLC25A22 ZNF594 POFUT1 GPR160 FDX1 PIP5K1C ITGB3 NPPC ZC4H2 RBM45 HAUS7 CAPN1 GAS2 CCDC6 LUC7L2 USP38 ZNF600 ANK3
ROR1 KDM1A ACKR3 GJC3 TSSK3 ARRB2 OSGEPL1 NCOA4 SLC9A8 TMX4 NETO2 UPK2 UBAC1 PRPF40B INPP5D DPH7 SCAF8 MRPS2 PKN3 RMDN1 FNTB VPS13C YKT6 ANKRD6 PRKAG1
EID2B NUP43 ARL2-SNX15 TMEM106C HACD3 ZC3H7B PTPN18 CT45A1 SCN3A ZNF282 ALPL NFKBIL1 POLR2H MND1 TPD52L1 PARM1 GLTP SLC19A2 ACCS RRAGA SLAIN2 HIC1 OAF RPL36A-HNRNPH2 ASB6
NIP7 HSBP1L1 ADAM17 MDP1 MIR663A FLNB DEF8 SV2B AADAT ZNF783 CAMK4 BOLL RPGR APBB2 SLC35G2 GUCY1B1 NCOR1 RPL23AP82 RWDD3 CELF1 NEDD4 RPS3A LRIF1 EARS2 IARS1
IL15RA SEMA3G CYB561D1 SYNM MIR100HG ANKRD2 LINC00466 CLCF1 COL6A4P1 CLU METTL5 MED25 EIF3G ZBTB33 H4C4 NDUFB11 PPP1CA ANKRD10 TMBIM1 IQGAP2 ANKRD46 INO80D TTLL4 CDC73 GLIPR1L2
HCN1 ALKBH2 GEM SUGT1P3 PRDM1 COCH RUFY4 ACP2 HSD17B6 FCSK RNF216P1 GOT2 GGT7 SLC35B4 TDRD3 SLC50A1 CD274 GLOD4 BECN1 ABCC10 GALNT4 RHPN2 CCDC83 ALCAM MIR31HG
ABHD6 AHI1 SNRPD1 ITGA10 PXDC1 GAPVD1 DAAM2 ZDHHC1 RPL26L1 DNLZ SNAR-G1 MPST SNORA17A ADORA2B DOCK6 SLTM EXTL3 NAA80 PIERCE2 FHIP2A HAAO SLC27A2 LAMC1 LRRC20 STOML1
ZCCHC4 ARL4A ZNF638 SAMD10 RAPGEF3 SAE1 TMEM272 DDX46 VPS13D ABHD8 CPNE2 ERP29 ANKRD20A5P LRRC36 H1-10 TTC3 LRRC8C PAIP1 ZNF568 ADPGK SEC14L1 DNMT3A NSMAF TMEM150A F2R
HS3ST1 LMTK2 TAF12 GAA SPOCK1 SNORD1C PCDHGA6 SRRM3 HYCC2 NFS1 POLM PPM1F TOMM6 RWDD4 NSMCE1 CAPN5 VPS13A TMCC3 COG6 FOXA3 SNORA16A SNX17 RSL24D1 ELAPOR2 NT5DC1
RSBN1L SPATA20 TTC22 DDX18 HADHB MICAL3 TNFRSF21 FXR1 SUMF2 ERCC6L2-AS1 UBE2L6 PSMD3 HS3ST3B1 HS1BP3 EXD3 OSBPL7 TTC21B IGBP1 DYNLL1 GAMT PCDHGA2 YDJC ARHGAP42 ZNF772 SH3RF1
DHFR PAK1 USP42 HMSD PPP1R14A ITPK1 TMCO6 BTBD17 LCN10 INTS1 MTMR9 PHTF2 FGF8 BCL2L10 CIB2 HYOU1 BOLA3 ACBD6 EHD2 TIMCC CENPL BANP PREP TNFRSF14 MYLIP
ZNF398 GPRIN1 IFT46 CLTB ANTXR1 GATAD1 TMEM219 CREG2 MIR330 WDR70 ABCD4 RNF224 AFF1 ARSA COX6A1 MAP6D1 RBM17 PPP1CB MARCHF7 BLM SLC1A4 CASP3 TPH2 MRPS31 ZNF691
SLC35B2 MOB3B SLC36A1 SF3A3 CDC37L1 NEXMIF PCP4 CPXM1 SNX19 MECR PPP6C ADGRG6 TMBIM4 ZNF425 DENR SGTA ALOXE3 TTC5 STEAP1 TDRD7 COG8 CNR1 TMC5 RHOT2 ECI1
TTC7B UNC5B JAK2 DKK1 ZSCAN12 AANAT KCTD8 EPHA6 KCNJ11 DECR1 ENDOG CYP4V2 WASHC5 ATG16L1 UTP23 TMEM145 ZNF697 CRYBB2P1 ABR METAP1 RASGEF1C SNX10 SVIP CDC42BPG NAE1
CCBE1 DPY19L1 ZNF607 POU2F1 RBBP6 NCBP2 ACBD5 NFKBIA GSTA4 XYLB NR2C1 ZNF765 DOCK9 GSTZ1 IL1RAP CEP57L1 SECISBP2L HLCS CUX1 DNM1 ZDHHC5 RDX FAM8A1 DUSP18 RASSF6
NSMCE4A MDM2 EP300 H4C3 DENND4B WRNIP1 AAAS FGF9 HSD3B7 CTPS1 NEK5 NOM1 ZNF384 SORL1 RBM19 ZNF341 ATAD2B MIR152 SERPINB9 CASP7 PTGS2 ANKS6 MUS81 ARHGAP22 NUS1
KCTD19 MREG UBA6-DT PRSS21 HPCAL1 ZNF25 IZUMO4 ARV1 SMARCD1 PTPRK UBE2D1 LINC00240 ARL2 DTD1 TRA2B TK1 OS9 LPAR1 FBXW5 KCNV1 PHLDA1 KCTD6 SMTNL2 HADHA TMEM185B
TMEM44 FIBP CRACR2A SCARNA2 RPIA TNFRSF11A RAB12 SLC39A1 FGD6 MAPK1IP1L PDLIM1 METTL2A TMC7 ANO6 REPS1 TTYH2 CEP135 CLOCK TRAM1 RPL15 RPL11 ZNF627 TYSND1 PXK PTPN1
ECD SLC25A37 PCNA NDUFAF4 ELOVL7 LPGAT1 NHLRC1 CCDC149 TMEM205 RASGRP1 SNRPE PRPF18 HIF1AN PCCB CDCA7L COIL SNHG20 MMAA HACL1 DRC2 ZNF140 TMEM179B RAB11A ODAD3 ZRANB2
TSLIG3C ROR2 SLC25A4 NAA20 POLR2J3 COMTD1 TBC1D20 CD8A MINDY2 TXNRD1 ASNSD1 BCAS4 GTF2H2C WIF1 NCKIPSD PIGC UBE2Z ZNHIT6 HSPA2 EDN1 SLC25A15 TPST1 MYO1B RIDA SNX18
CCDC59 PIGU ZNF548 INKA2 VPS4A PLEC TRIM61 NDUFA7 TMEM65 CSK TTYH1 DYNC2H1 IL12A DGAT2 ACBD7 TMEM35B TSFM TTC33 ALG13 TMED3 SNAPC5 ATP6V1D EPN2 CBLN2 DENND2C
RBM10 RPS15 EXT2 SLC16A14 FADS1 CERCAM MYSM1 LRRC59 RBM47 GOSR1 MCM6 GRK2 DEF6 MRPL23 BLOC1S2 MRPL39 RAB3IP HYKK STAT1 CORO1C DET1 TIPARP-AS1 ISOC1 TWSG1 NLE1
PEX1 CREM TOR2A SLC25A48 PLEKHJ1 EIF2D C1QBP CCR10 CCDC144A ATP5ME HIPK3 BPGM GMIP PRAME BMP2K PPP1R37 HSPH1 PARP3 VTI1A CDC42SE1 MTHFD1L ZNF746 RHOT1 FAM149B1 GSTP1
DOC2GP LETM1 IRF9 DCLRE1B AKR1B1 RAD51D NADK2 INPP5E AFMID HNRNPUL1 UBASH3B DDOST AXIN1 USP4 OXR1 AGO1 EEA1 MIR4767 KMT2E SLC29A3 PXMP2 ZNF114 IWS1 USPL1 LRRK2
KRI1 AGPS KIFAP3 ID2 PAIP2 OCRL PCBD2 ANKRD63 PIN1 DENND6B SH3GLB1 HBQ1 POP1 SPRYD7 SRSF3 B4GALNT1 CT62 CGB2 MOB3A SULF2 FAM225B RPP14 MAP3K1 PRKAB2 EP400
KHK ACTR3C RANBP9 NOCT NDUFV1 RGPD8 KCNT1 MZT2A EIF1B-AS1 PARP1 PDGFD AGFG1 RAB21 MRPL38 DHRS7 LRRFIP2 RADIL RPL5 PCDHGA11 CALB2 SRD5A3 MORF4L2 SNHG11 CLDN1 EPHA1
SDHAP3 SNHG7 KIFBP ADSS2 MACC1 STON1 NDUFB10 RETREG2 EPB41L2 KIF9-AS1 PINK1 CYRIB RALGAPA1 RPS4X TUBGCP6 AGAP2 OCIAD2 GALK1 HECTD1 SNAR-G2 NDRG1 SH3GL1 ZDHHC6 DAGLA MZT2B
RPLP0 EDAR POLR3B DOP1A RNF216 MB MMP17 HCLS1 CSPP1 PABPC4 F5 MAPKBP1 CAB39 KIF27 TIGD1 CCPG1 LRRC8C-DT SIRT4 GUSBP1 FAM199X FBXO42 EML5 FBXO4 H1-1 ZDHHC18
EI24 STEAP2 NFU1 SLC35B1 RPL38 PXYLP1 SMARCC2 GYS1 GUSBP2 KDELR1 LMO1 CCDC90B PHAX SRP9 FUCA1 MTMR6 SRSF10 SMYD3 RNF7 SELL ISM1 ROMO1 TLCD1 ZBED11 CCZ1B
ZFAND4 PLXNB3 GLB1L3 MAPK8IP3 CHAC2 CPSF1 ASAH1 R3HCC1 GDPD1 CCDC142 CHD9 MAP3K20 ERCC6 AMFR GPSM2 RUSC2 MMP15 ADAM19 UBE2O IFFO1 DHRS13 STAG1 SYCE3 RPL36 IRAK4
PAK6 SPIRE1 KRTCAP2 EXOSC6 CFAP58 TOMM22 PSMB7 ZEB2 YBEY PCGF5 RELT PGM2 SPINK2 ZNF181 YTHDF2 IER3IP1 STX16-NPEPL1 DHX34 ZNF502 SEPTIN2 CRABP2 CABP1 P4HA1 FXYD7 NDUFAB1
TUBBP5 RIMS1 LRRTM3 MIR3939 POFUT3 TBC1D25 BMP1 MRPS33 PACC1 PSMD6 INSYN2B TRIB3 TADA1 EHD1 ANP32B CA13 CAPZA2 COMMD8 DDX47 EPRS1 KCTD18 DTWD2 API5 ACTL8 CRBN
ANO3 STXBP3 ELAVL4 ADPRS MRM3 EFHD1 IPO9 POLE TOM1L1 NTS FBXO46 SLC60A2 RP9P FCHO2 MLNR MLLT10P1 RPS17 TM7SF3 TIGD4 TAFA2 DTX4 CADM1 ABCA17P TIPRL PRKAA1
MIR1281 MIR130A GTPBP10 DDX20 PAFAH2 FBXO9 SPG11 PDS5A CDC27 CMTM4 CILP2 CPE UBR7 TMEM18 FRMD4B NLRX1 PNPLA4 FRG1 RP9 NCKAP1 ANXA2P2 BICRA PDE4A ADAM32 SPAST
SCO1 CIAO3 ZNF354A RPL36A NECAP2 HPD JRK SLC14A2 PDSS2 BCL2L1 TESK2 SYNE2 MAPT TMEM184A SRXN1 ERLIN2 AQP3 MAP4K5 EIF4EBP3 CHEK2 FLRT3 GORASP2 C1QL4 FAF2 CITED2
MEST EIF2B4 MIR22 NAPB AP4B1 GUK1 THAP8 NR4A3 MTDH HILPDA LSM11 MAP2 FLT3LG HTR7 NIPSNAP2 EMC9 RPRM ABLIM3 MIPEP MED4 SLC2A11 PDZD9 CD82 SCRN2 ATN1
XTBD1 TRPC4AP S1PR4 ZC3H7A PIGH NDUFB3 NEURL3 FASN ECHDC2 FXN H4C5 TALDO1 EIF5B TPGS2 COG3 TMOD4 POLR2D EPDR1 ASB8 NOL11 TBX1 CASP10 PEG10 DGKD FAM3C
NRG2 MIR449C SSBP1 CCDC144BP RNF39 ANKRD31 CALCOCO2 USP53 LIN7B HIBCH ELL3 RPPH1 FA2H B4GALT6 EIF5 DPP8 BRD7 TM2D3 CDCA8 PPIF BRMS1 TUBGCP4 ALKBH5 POLR3A RGMB
AMDHD1 RRP1 REEP5 EXOG ACBD3 EID2 POLR2J2 MESTIT1 CGRRF1 MEIS2 RAB14 TAMM41 CATSPERG TUBGCP5 THOC2 STARD10 ADAP1 GYG1 SUDS3 SYS1 SLC25A44 TLR6 FYN SOCS2 IFI27L2
MRPL34 PAFAH1B1 NDUFB7 CD80 KMT2E-AS1 KIZ OSBPL6 ATAD1 PPA2 DARS2 PRICKLE3 CEP104 ZNF555 FXR2 DCUN1D4 BCRP2 NPC1 ADAM30 NCOA3 RNF135 FCHSD2 AARS2 SPOPL PPP1R7 SLC37A4
PTPRE PPP2CB ATMIN FAM66B SDC1 UBR3 CPNE4 OVCA2 SGPL1 HM13 TRIM14 TBC1D2 MIF4GD SRSF9 STAM2 KCNH1 POLR3E ZNF761 ACOT13 RNLS RARS1 FBXO43 EXD1 RGS9 IER2
GCHFR MELTF-AS1 POM121L2 PHKB CEBPA MYO1D PCDHGC3 PBLD LRRC71 UTP6 CCDC7 NKIRAS1 WFDC10A GALT EIF4E2 UBE2Q2P1 CDC123 MICAL1 ZNF589 SLC48A1 SPEF2 ANKRD44 NABP2 GRPR GKAP1
FAM133B BBS5 GRIK4 PIGO ABCA2 MLLT11 TGM2 YLPM1 BOD1L1 FAM225A PKNOX2 SLC30A5 ZNF786 GAB1 USP2 RPS20 ZFP36L1 TOMM20L KIAA1328 SRSF4 TPPP3 FBXO6 TRAF6 GTF2H2C_2 DIAPH2
PUS7L DPEP3 SLC25A5-AS1 UQCRC1 ARL8B MIR148A POM121 CAMTA2 STYK1 STX16 LIX1 LMBR1L SEC62 BNIP1 RUFY2 NOXA1 PDCD6IP HEBP2 SETD1A ODAD4 BEND3 TBPL1 PIR NTRK2 PLRG1
CDS2 ANKRD30BL RNF146 THAP11 GRAMD1C PTPRU RNF141 CISD3 TMEM116 DMAC2 TCL1A N4BP2 IFT38 ULK2 CSTF3 SLC26A6 BIRC2 IRAK2 AHI1-DT RAD21-AS1 RTN4R GALNT14 EEF2K RERG OR2L13
CNIH1 SELPLG AQR DUSP12 NSG2 SLC16A9 NXPH3 MAP3K5 NCEH1 HOOK2 ITM2C PDS5B MAGEA8 OTUD3 NDUFA6 FAM66C GTPBP4 KIF20B CDKN2A MEAF6 GNAS TUBB2A ACAT1 RAB2B ODAD1
TRPT1 GDF15 NBN TCTN3 TRAPPC5 ZNF280C ZC3H12C KIF21A GMPS NOP10 ABCA15P FRS3 NGDN HSPA4L CDKN2B PSMC3IP ZBBX KAT2B PFKFB2 WIPF2 AP4E1 RBPJL MARCHF5 MED12L CDK17
RCAN2 DGAT1 TTC13 MALL IL6R PRSS50 IKZF3 C1RL WDR41 RBM48 VPS36 FABP5 ATP5PO DPH2 PRKCQ TOX4 DBNDD1 MAT2B EOMES COQ10A KDM3B ERMP1 MIR155HG FAM162A MIR138-1
NOL9 SAAL1 AP2A2 CARM1 ATXN7L1 PMPCB SMCP FAM131C PSMD11 JADE1 MCFD2 USP15 RND3 TAF1C MAGEB2 ZNF346 ALG5 DIRC3 PTPRM TBX21 ANKRD13D RABGGTA LMBRD1 SERF2 GHITM
MTERF1 DEXI COX15 NUDT17 ZNF611 FAM47E-STBD1 CEP120 MIR3648-1 TMCO1 FITM2 MDC1 UCK2 PSMB4 ZBTB39 HDDC3 TAB1 DNMBP CUL5 ZNF138 VPS8 GDE1 VAMP1 ZNF219 MKNK2 MYH7B
SMAGP B3GALT4 GFM1 RPS28 BIRC3 NOC3L CATSPERD PPIH TP53I11 ARF4 POLR1F ATP6V1G2 GGACT NTAN1 RRS1 FAM168A ELMO1 GABPB2 THUMPD1 TFAM CEBPB SEC23A EMID1 RAB6A SLC31A2
DCTN1 NMUR1 PPP1R12A CLUL1 ZNF674 CGB1 DFFB MAST1 IFI35 FAM171A2 ZBTB45 PARP2 ARMC5 ZNF593 PPM1N PRKCG USP28 PKD2L2 FRA10AC1 RPP40 ZFYVE19 ENOSF1 UTP25 NBPF10 SPATA2L
GALNT11 SPOCD1 SPATS2 ZNF554 APBA3 NQO2 PRRC2C FNDC1 COPS7B HAUS6 TMEM221 CAMLG RBM34 MPPED2 FBXO34 RSF1 ZNF385A IRAG1-AS1 RUBCN NMT2 PDRG1 PLCB3 HSD17B11 PFDN4 BTC
HCG11 ATP6V1G1 ZNF268 CILK1 CHD1L PRDM4 STIP1 SCAP PTGR2 ULK3 SLC25A38 MS4A15 GAB2 DYNLT5 STK38 CPNE3 ZNF266 TRAPPC11 EIF1B MIEN1 NUDT22 PUDP CES3 UBE3D UBFD1
CNNM3 U2AF1 GEMIN4 DUSP11 FLOT2 SCO2 ZCCHC8 INPP4A SCARA5 DNAJC11 CPEB3 ERMN NOD1 RHOC MOB1B PLEKHA8P1 MCIDAS ALDH6A1 ANKRD52 IBA57 CRLF3 CREB3L4 NSMCE2 TLR10 NR2F1-AS1
ARPC3 CAMK2D COG2 TBC1D9B METTL2B NOB1 STEAP1B FRMD6-AS1 ZNF221 MIR1322 GUCY2EP OXTR HTR1E PEX5 SARAF TCHP RINT1 SLC9A5 PCNX1 TLL2 POLR2C HINT3 LXN B3GLCT TUFM
TEX261 ZNF767P CELF5 TMEM106A ACER2 ECE2 PTP4A2 PHETA2 SPRY4 SLC25A51 WDR33 CASTOR3P ROM1 GMFB RAD54B ATP6V0D1 ZNF180 GPCPD1 MYO18A POMT2 H1-10-AS1 PRPF6

Experiment (factor, cell type, genome): CTCF GM12867 HG19
